Transcription factor: SMAD5 (SMAD family member 5)
Organism: Homo sapiens
Source: TFLink, small- and large-scale evidence (part 3 of 3)

Targets, continued:
REXO4, REXO5, RFC1, RFC2, RFC3, RFC4, RFC5, RFESD, RFFL, RFK, RFLNA, RFNG, RFPL4B, RFT1, RFTN1, RFWD3, RFX2, RFX3, RFX5, RFX7, RFXANK, RFXAP, RGCC, RGL1, RGL2,
RGP1, RGS1, RGS10, RGS14, RGS16, RGS2, RGS20, RGS5, RGS9BP, RHAG, RHBDD1, RHBDD2, RHBDD3, RHBDF1, RHBDL1, RHCE, RHEBL1, RHOA, RHOB, RHOBTB1, RHOBTB3, RHOC, RHOF, RHOG, RHOH,
RHOQ, RHOT1, RHOT2, RHOV, RHPN1, RHPN2, RIBC1, RIC1, RIC8A, RIC8B, RICTOR, RIDA, RIF1, RILP, RILPL1, RILPL2, RIMKLB, RIMOC1, RIN1, RIN2, RIN3, RING1, RINL, RINT1, RIOK1,
RIOK2, RIOK3, RIOX1, RIPK1, RIPK2, RIPOR2, RIT1, RITA1, RLF, RLIG1, RLIM, RMC1, RMDN1, RMDN2, RMDN3, RMI1, RMI2, RMND1, RMND5B, RMP64, RNASE4, RNASE6, RNASE9, RNASEH1, RNASEH2A,
RNASEH2B, RNASEH2C, RNASEK, RNASEK-C17orf49, RNASEL, RNASET2, RND1, RND2, RND3, RNF10, RNF103, RNF11, RNF111, RNF113A, RNF114, RNF115, RNF121, RNF122, RNF123, RNF126, RNF13, RNF130, RNF135, RNF138, RNF139,
RNF14, RNF141, RNF146, RNF149, RNF151, RNF157, RNF166, RNF167, RNF168, RNF169, RNF170, RNF181, RNF182, RNF185, RNF187, RNF19A, RNF19B, RNF2, RNF20, RNF207, RNF208, RNF213, RNF214, RNF215, RNF216,
RNF217, RNF220, RNF225, RNF227, RNF24, RNF25, RNF26, RNF31, RNF32, RNF34, RNF38, RNF4, RNF40, RNF41, RNF43, RNF44, RNF5, RNF6, RNF7, RNF8, RNFT1, RNFT2, RNGTT, RNH1, RNMT,
RNPC3, RNPEP, RNPEPL1, RNPS1, RO60, ROCK1, ROCK2, ROGDI, ROM1, ROMO1, ROR2, RP2, RP9, RPA1, RPA2, RPA3, RPAIN, RPAP1, RPAP2, RPAP3, RPE, RPF1, RPF2, RPGR, RPGRIP1L,
RPIA, RPL10, RPL10A, RPL11, RPL12, RPL13, RPL13A, RPL14, RPL15, RPL17, RPL17-C18orf32, RPL18, RPL18A, RPL19, RPL21, RPL22, RPL22L1, RPL23, RPL23A, RPL24, RPL26, RPL26L1, RPL27, RPL27A, RPL28,
RPL29, RPL3, RPL30, RPL31, RPL32, RPL34, RPL35, RPL35A, RPL36, RPL36A, RPL36A-HNRNPH2, RPL36AL, RPL37, RPL37A, RPL38, RPL39, RPL39L, RPL3L, RPL4, RPL41, RPL5, RPL6, RPL7, RPL7A, RPL7L1,
RPL8, RPL9, RPLP0, RPLP1, RPLP2, RPN1, RPN2, RPP14, RPP21, RPP25L, RPP38, RPP40, RPRD1A, RPRD1B, RPRD2, RPS10, RPS10-NUDT3, RPS11, RPS12, RPS13, RPS14, RPS15, RPS15A, RPS16, RPS17,
RPS18, RPS19, RPS19BP1, RPS2, RPS20, RPS21, RPS23, RPS24, RPS25, RPS26, RPS27, RPS27A, RPS27L, RPS28, RPS29, RPS3, RPS3A, RPS4X, RPS5, RPS6, RPS6KA1, RPS6KA3, RPS6KA4, RPS6KA5, RPS6KB1,
RPS6KB2, RPS6KC1, RPS6KL1, RPS7, RPS8, RPS9, RPSA, RPTOR, RPUSD1, RPUSD2, RPUSD3, RPUSD4, RRAGA, RRAGB, RRAS, RRAS2, RRBP1, RREB1, RRM1, RRM2, RRM2B, RRN3, RRP1, RRP12, RRP15,
RRP1B, RRP36, RRP7A, RRP8, RRP9, RRS1, RSAD1, RSAD2, RSBN1, RSBN1L, RSF1, RSL1D1, RSL24D1, RSPH3, RSPRY1, RSRC1, RSRC2, RSRP1, RSU1, RTCA, RTCB, RTEL1-TNFRSF6B, RTF1, RTF2, RTL10,
RTL6, RTL8A, RTL8B, RTL8C, RTN2, RTN3, RTN4, RTN4IP1, RTN4RL2, RTRAF, RTTN, RUBCN, RUFY1, RUFY2, RUFY3, RUMY2, RUNDC1, RUNX1, RUNX2, RUNX3, RUSC1, RUSC2, RUSF1, RUVBL1, RUVBL2,
RWDD1, RWDD2A, RWDD2B, RWDD3, RWDD4, RXRA, RXRB, RXYLT1, RYBP, RYK, S100A1, S100A10, S100A11, S100A13, S100A2, S100PBP, S100Z, S1PR1, S1PR2, SAAL1, SAC3D1, SACK1A, SACK1D, SACK1E, SACK1G,
SACK1H, SACM1L, SACS, SAE1, SAFB, SAFB2, SALL2, SAMD10, SAMD11, SAMD13, SAMD15, SAMD4A, SAMD4B, SAMD8, SAMHD1, SAMM50, SAMSN1, SAMTOR, SANBR, SAP130, SAP18, SAP30, SAP30BP, SAP30L, SAPCD2,
SAR1A, SAR1B, SARAF, SARM1, SARNP, SARS1, SARS2, SART1, SART3, SASH3, SASS6, SAT1, SAT2, SATB2, SATL1, SAV1, SAXO1, SAXO2, SAXO6, SAYSD1, SBDS, SBF1, SBF2, SBK3, SBNO1,
SBNO2, SC5D, SCAF1, SCAF11, SCAF4, SCAF8, SCAI, SCAMP1, SCAMP2, SCAMP3, SCAMP4, SCAMP5, SCAND1, SCAND3, SCAP, SCARB1, SCARB2, SCD, SCFD1, SCFD2, SCG3, SCG5, SCGB2B2, SCIMP, SCLT1,
SCLY, SCMH1, SCML2, SCN9A, SCNM1, SCO1, SCO2, SCOC, SCP2, SCPEP1, SCRIB, SCRN2, SCRN3, SCRT1, SCYL1, SCYL2, SCYL3, SDAD1, SDC4, SDCBP, SDCBP2, SDCCAG8, SDE2, SDF2, SDF2L1,
SDF4, SDHA, SDHAF1, SDHAF2, SDHAF3, SDHAF4, SDHB, SDHC, SDHD, SDR39U1, SDSL, SEC11A, SEC13, SEC14L1, SEC16A, SEC22A, SEC22B, SEC22C, SEC23A, SEC23B, SEC23IP, SEC24A, SEC24B, SEC24C, SEC24D,
SEC31A, SEC61A1, SEC61A2, SEC61B, SEC61G, SEC62, SEC63, SECISBP2, SECISBP2L, SEH1L, SEL1L, SEL1L3, SELENBP1, SELENOF, SELENOH, SELENOI, SELENOK, SELENOO, SELENOS, SELENOT, SELENOW, SELPLG, SEM1, SEMA4B, SEMA4C,
SEMA4D, SEMA4G, SEMA6C, SEMA7A, SENP1, SENP2, SENP3, SENP3-EIF4A1, SENP5, SENP6, SENP7, SENP8, SEPHS1, SEPHS2, SEPSECS, SEPTIN10, SEPTIN11, SEPTIN2, SEPTIN5, SEPTIN7, SEPTIN8, SEPTIN9, SERAC1, SERBP1, SERF2,
SERGEF, SERHL2, SERINC1, SERINC2, SERINC3, SERINC4, SERINC5, SERP1, SERPINB1, SERPINB6, SERPINB8, SERPINB9, SERPINE1, SERPINF1, SERPINH1, SERPINI1, SERTAD1, SERTAD2, SERTAD3, SERTAD4, SESN1, SESN2, SET, SETBP1, SETD1A,
SETD1B, SETD2, SETD3, SETD4, SETD5, SETD6, SETD9, SETDB1, SETDB2, SETMAR, SETX, SF1, SF3A1, SF3A2, SF3A3, SF3B1, SF3B2, SF3B3, SF3B4, SF3B5, SF3B6, SFPQ, SFR1, SFSWAP, SFT2D1,
SFT2D2, SFT2D3, SFTA2, SFXN1, SFXN2, SFXN4, SFXN5, SGF29, SGK1, SGK3, SGMS1, SGMS2, SGO1, SGO2, SGPP1, SGSM2, SGSM3, SGTA, SGTB, SH2B1, SH2B2, SH2B3, SH2D2A, SH2D4A, SH2D4B,
SH2D6, SH2D7, SH3BGR, SH3BGRL, SH3BGRL2, SH3BGRL3, SH3BP1, SH3BP4, SH3BP5L, SH3GL1, SH3GLB1, SH3RF1, SH3YL1, SHARPIN, SHB, SHC1, SHC4, SHCBP1, SHKBP1, SHLD1, SHLD2, SHLD3, SHMT1, SHMT2, SHOC2,
SHOX2, SHPK, SHPRH, SHQ1, SHROOM1, SIAE, SIAH1, SIAH2, SIDT1, SIDT2, SIGLEC8, SIGMAR1, SIK2, SIK3, SIKE1, SIL1, SIMC1, SIN3A, SIN3B, SINHCAF, SIPA1, SIPA1L1, SIPA1L3, SIRAL1, SIRAL2,
SIRPB1, SIRT1, SIRT2, SIRT3, SIRT5, SIRT6, SIRT7, SIVA1, SIX4, SIX5, SKA1, SKA2, SKA3, SKAP2, SKI, SKIC2, SKIC3, SKIC8, SKIDA1, SKIL, SKP1, SKP2, SLAIN1, SLAIN2, SLAMF1,
SLAMF6, SLAMF7, SLBP, SLC10A3, SLC10A4, SLC10A7, SLC11A2, SLC12A2, SLC12A4, SLC12A6, SLC12A8, SLC12A9, SLC13A3, SLC15A4, SLC16A1, SLC16A10, SLC16A12, SLC16A13, SLC16A3, SLC16A5, SLC16A6, SLC16A9, SLC17A5, SLC18B1, SLC19A1,
SLC19A2, SLC1A1, SLC1A4, SLC1A5, SLC20A1, SLC20A2, SLC22A15, SLC22A4, SLC22A5, SLC24A1, SLC25A1, SLC25A10, SLC25A11, SLC25A12, SLC25A13, SLC25A14, SLC25A15, SLC25A16, SLC25A17, SLC25A19, SLC25A20, SLC25A21, SLC25A22, SLC25A23, SLC25A25,
SLC25A26, SLC25A28, SLC25A29, SLC25A3, SLC25A30, SLC25A32, SLC25A33, SLC25A35, SLC25A36, SLC25A37, SLC25A38, SLC25A39, SLC25A4, SLC25A40, SLC25A42, SLC25A44, SLC25A45, SLC25A46, SLC25A5, SLC25A51, SLC25A53, SLC25A6, SLC26A2, SLC26A6, SLC26A8,
SLC27A2, SLC27A4, SLC27A5, SLC29A1, SLC29A2, SLC29A3, SLC2A1, SLC2A11, SLC2A12, SLC2A13, SLC2A3, SLC2A4, SLC2A6, SLC2A8, SLC2A9, SLC30A1, SLC30A5, SLC30A6, SLC30A7, SLC30A9, SLC31A1, SLC31A2, SLC33A1, SLC33A2, SLC35A1,
SLC35A2, SLC35A3, SLC35A4, SLC35A5, SLC35B1, SLC35B2, SLC35B3, SLC35B4, SLC35D1, SLC35D2, SLC35D4, SLC35E1, SLC35E2B, SLC35E3, SLC35F2, SLC35F5, SLC35F6, SLC35G1, SLC35G2, SLC35G6, SLC35H1, SLC36A4, SLC37A3, SLC38A1, SLC38A10,
SLC38A12, SLC38A2, SLC38A5, SLC38A6, SLC38A9, SLC39A1, SLC39A10, SLC39A11, SLC39A13, SLC39A14, SLC39A3, SLC39A6, SLC39A7, SLC39A8, SLC39A9, SLC3A2, SLC40A1, SLC41A2, SLC43A1, SLC43A2, SLC43A3, SLC44A1, SLC44A2, SLC45A4, SLC48A1,
SLC49A3, SLC49A4, SLC4A1AP, SLC4A2, SLC4A7, SLC50A1, SLC52A2, SLC5A3, SLC5A6, SLC60A2, SLC66A1, SLC66A2, SLC66A3, SLC67A1, SLC67A2, SLC68A1, SLC6A19, SLC6A20, SLC6A6, SLC6A8, SLC6A9, SLC71A1, SLC71A2, SLC71A3P, SLC75A1,
SLC7A1, SLC7A11, SLC7A5, SLC7A6, SLC7A6OS, SLC7A7, SLC7A8, SLC8B1, SLC9A1, SLC9A5, SLC9A6, SLC9A8, SLC9B1, SLC9B2, SLC9D1, SLCO1A2, SLCO2B1, SLCO4A1, SLF1, SLFN11, SLFN13, SLFN5, SLIRP, SLIRP-OT1, SLK,
SLMAP, SLTM, SLU7, SLX4, SLX4IP, SLX9, SMAD1, SMAD2, SMAD3, SMAD4, SMAD5, SMAD6, SMAD7, SMAD9, SMAP1, SMAP2, SMARCA2, SMARCA4, SMARCA5, SMARCAD1, SMARCAL1, SMARCB1, SMARCC1, SMARCC2, SMARCD1,
SMARCD2, SMARCE1, SMC1A, SMC2, SMC3, SMC4, SMC5, SMC6, SMCHD1, SMCR8, SMDT1, SMG1, SMG5, SMG6, SMG7, SMG8, SMG9, SMIM1, SMIM10, SMIM10L1, SMIM12, SMIM13, SMIM14, SMIM15, SMIM19,
SMIM20, SMIM26, SMIM29, SMIM30, SMIM7, SMIM8, SMNDC1, SMOX, SMPD1, SMPD2, SMPD4, SMS, SMTN, SMU1, SMUG1, SMURF1, SMURF2, SMYD2, SMYD3, SMYD4, SMYD5, SNAI1, SNAI3, SNAP23, SNAP29,
SNAP47, SNAPC1, SNAPC2, SNAPC3, SNAPC4, SNAPC5, SNAPIN, SNCG, SND1, SNF8, SNIP1, SNRK, SNRNP200, SNRNP25, SNRNP27, SNRNP35, SNRNP40, SNRNP48, SNRNP70, SNRPA, SNRPA1, SNRPB, SNRPB2, SNRPC, SNRPD1,
SNRPD2, SNRPD3, SNRPE, SNRPF, SNRPG, SNRPN, SNTB2, SNU13, SNUPN, SNURF, SNW1, SNX1, SNX10, SNX11, SNX13, SNX14, SNX16, SNX17, SNX18, SNX19, SNX2, SNX22, SNX24, SNX25, SNX27,
SNX29, SNX3, SNX30, SNX33, SNX4, SNX5, SNX6, SNX7, SNX8, SNX9, SOAT1, SOCS1, SOCS2, SOCS3, SOCS4, SOCS5, SOCS7, SOD1, SOD2, SOHLH2, SON, SORBS1, SORD, SORT1, SOS1,
SOS2, SOSTDC1, SOWAHC, SOX12, SOX18, SOX6, SOX7, SOX9, SP1, SP100, SP110, SP140, SP140L, SP2, SP3, SP4, SP5, SP7, SP8, SPA17, SPACA5, SPACA6, SPAG1, SPAG16, SPAG4,
SPAG5, SPAG6, SPAG7, SPAG9, SPART, SPAST, SPATA1, SPATA17, SPATA2, SPATA24, SPATA2L, SPATA32, SPATA33, SPATA4, SPATA6, SPATA7, SPATC1L, SPATS2, SPC24, SPC25, SPCS1, SPCS2, SPCS3, SPDL1, SPDYC,
SPECC1, SPECC1L, SPEF1, SPEF2, SPEN, SPESP1, SPG11, SPG21, SPG7, SPHK1, SPHK2, SPI1, SPIB, SPICE1, SPIN2B, SPIN4, SPIRE2, SPMAP2L, SPMIP4, SPMIP8, SPN, SPNS1, SPON2, SPOP, SPOPL,
SPOUT1, SPPL2A, SPPL2B, SPPL3, SPRED1, SPRED2, SPRING, SPRTN, SPRY2, SPRY4, SPRYD3, SPRYD4, SPRYD7, SPSB1, SPSB2, SPSB3, SPTA1, SPTAN1, SPTB, SPTBN1, SPTBN4, SPTLC1, SPTLC2, SPTSSA, SPTY2D1,
SQLE, SQSTM1, SRA1, SRBD1, SRCAP, SRD5A1, SRD5A3, SREBF1, SREBF2, SREK1, SREK1IP1, SRF, SRFBP1, SRGAP1, SRGAP2C, SRGAP3, SRGN, SRI, SRM, SRP14, SRP19, SRP54, SRP68, SRP72, SRP9,
SRPK1, SRPRA, SRPRB, SRR, SRRD, SRRM1, SRRM2, SRRM3, SRRM5, SRRT, SRSF1, SRSF10, SRSF11, SRSF2, SRSF3, SRSF4, SRSF5, SRSF6, SRSF7, SRSF8, SRSF9, SRXN1, SS18, SS18L1, SS18L2,
SSB, SSBP1, SSBP2, SSBP4, SSC4D, SSC5D, SSH1, SSH2, SSH3, SSNA1, SSR2, SSR3, SSR4, SSRP1, SSU72, SSX1, SSX2IP, ST13, ST20, ST3GAL1, ST3GAL2, ST3GAL3, ST3GAL4, ST3GAL6, ST6GAL1,
ST6GALNAC1, ST6GALNAC6, ST7, ST7L, ST8SIA4, ST8SIA6, STAG1, STAG2, STAM, STAM2, STAMBP, STAP2, STAR, STARD10, STARD3, STARD3NL, STARD4, STARD5, STARD6, STARD7, STARD8, STARD9, STAT1, STAT2, STAT3,
STAT5A, STAT5B, STAT6, STAU1, STAU2, STC2, STEAP1B, STEAP2, STEAP3, STEEP1, STIL, STIM1, STIM2, STIMATE-MUSTN1, STING1, STIP1, STK11, STK11IP, STK16, STK17A, STK17B, STK24, STK25, STK26, STK3,
STK31, STK32C, STK33, STK35, STK36, STK38, STK38L, STK4, STK40, STKLD1, STMN1, STMN3, STMP1, STN1, STOM, STOML1, STOML2, STON2, STPG1, STPG2, STPG4, STRA6, STRADA, STRADB, STRAP,
STRBP, STRIP1, STRIP2, STRN, STRN3, STRN4, STT3A, STT3B, STUB1, STX10, STX11, STX12, STX16, STX16-NPEPL1, STX17, STX18, STX1A, STX1B, STX3, STX4, STX5, STX6, STX7, STX8, STXBP1,
STXBP2, STXBP3, STXBP4, STXBP5, STYK1, STYX, STYXL1, SUB1, SUCLA2, SUCLG1, SUCLG2, SUCO, SUDS3, SUFU, SUGCT, SUGP1, SUGP2, SUGT1, SULT1A1, SULT6B1, SUMF1, SUMF2, SUMO1, SUMO2, SUMO3,
SUN1, SUN2, SUOX, SUPT16H, SUPT20H, SUPT3H, SUPT4H1, SUPT5H, SUPT6H, SUPT7L, SUPV3L1, SURF1, SURF2, SURF4, SURF6, SUSD1, SUSD3, SUSD6, SUV39H1, SUV39H2, SUZ12, SVBP, SVIP, SWAP70, SWI5,
SWSAP1, SWT1, SYAP1, SYCE2, SYCE3, SYCP2L, SYDE2, SYF2, SYK, SYMPK, SYNC, SYNCRIP, SYNE1, SYNGAP1, SYNGR2, SYNGR3, SYNGR4, SYNJ1, SYNJ2, SYNPO2, SYNRG, SYP, SYPL1, SYS1, SYS1-DBNDD2,
SYT10, SYT11, SYT5, SYT7, SYVN1, SZRD1, SZT2, TAB1, TAB2, TACC1, TACC2, TACC3, TACO1, TADA1, TADA3, TAF1, TAF10, TAF11, TAF12, TAF13, TAF15, TAF1A, TAF1B, TAF1C, TAF1D,
TAF2, TAF3, TAF4, TAF4B, TAF5, TAF5L, TAF6, TAF6L, TAF7, TAF8, TAF9, TAF9B, TAFA2, TAFAZZIN, TAGAP, TAGLN2, TAL1, TALDO1, TAMM41, TANC1, TANGO2, TANGO6, TANK, TAOK1, TAOK2,
TAOK3, TAP1, TAP2, TAPBPL, TAPT1, TARBP1, TARBP2, TARDBP, TARS1, TARS2, TARS3, TAS1R1, TAS2R14, TASL, TASOR, TASOR2, TASP1, TATDN1, TATDN2, TATDN3, TAX1BP1, TAX1BP3, TBC1D10A, TBC1D10B, TBC1D10C,
TBC1D12, TBC1D13, TBC1D14, TBC1D15, TBC1D16, TBC1D17, TBC1D19, TBC1D2, TBC1D20, TBC1D22A, TBC1D22B, TBC1D23, TBC1D24, TBC1D25, TBC1D31, TBC1D32, TBC1D4, TBC1D5, TBC1D7, TBC1D8, TBC1D9B, TBCA, TBCB, TBCC, TBCCD1,
TBCD, TBCE, TBCEL, TBCK, TBK1, TBL1X, TBL2, TBL3, TBP, TBPL1, TBX18, TBX3, TBX6, TBXA2R, TBXAS1, TCAF1, TCAIM, TCAP, TCEA1, TCEA2, TCEAL8, TCEAL9, TCEANC, TCEANC2, TCERG1,
TCF12, TCF19, TCF24, TCF25, TCF3, TCF4, TCF7, TCF7L2, TCFL5, TCHP, TCIRG1, TCL1A, TCOF1, TCP1, TCP11L1, TCTA, TCTN1, TCTN2, TCTN3, TDG, TDH, TDP1, TDP2, TDRD3, TDRKH,
TEAD1, TEAD2, TEAD3, TEAD4, TEC, TECPR1, TECPR2, TEDC1, TEDC2, TEF, TEFM, TELO2, TEN1, TENM2, TENT2, TENT4A, TENT4B, TENT5A, TENT5C, TEP1, TEPSIN, TERF1, TERF2, TERF2IP, TES,
TESK1, TESK2, TESMIN, TESPA1, TET1, TET2, TET3, TEX10, TEX14, TEX15, TEX2, TEX22, TEX261, TEX264, TEX30, TEX38, TEX52, TEX54, TEX9, TFAM, TFAP2A, TFB1M, TFB2M, TFCP2, TFDP1,
TFDP2, TFE3, TFEB, TFG, TFIP11, TFPI, TFPT, TFR2, TFRC, TGDS, TGFB1, TGFBI, TGFBR1, TGFBR2, TGFBR3, TGFBRAP1, TGIF1, TGIF2, TGIF2-RAB5IF, TGM1, TGOLN2, TGS1, THADA, THAP1, THAP11,
THAP12, THAP2, THAP3, THAP4, THAP5, THAP6, THAP7, THAP8, THAP9, THBD, THBS3, THBS4, THEM4, THEM6, THEMIS2, THG1L, THNSL1, THOC1, THOC2, THOC3, THOC5, THOC6, THOC7, THOP1, THRAP3,
THRB, THSD8, THUMPD1, THUMPD2, THUMPD3, THY1, THYN1, TIA1, TIAL1, TICAM1, TICAM2, TICRR, TIFA, TIGAR, TIGD1, TIGD2, TIGD3, TIGD4, TIGD5, TIGD6, TIGD7, TIGIT, TIMCC, TIMELESS, TIMM10,
TIMM10B, TIMM13, TIMM17A, TIMM17B, TIMM21, TIMM22, TIMM23, TIMM23B, TIMM29, TIMM44, TIMM50, TIMM8A, TIMM8B, TIMM9, TIMMDC1, TIMP1, TINF2, TIPARP, TIPE1, TIPE3, TIPIN, TIPRL, TIRAP, TJAP1, TJP1,
TJP2, TK1, TK2, TKFC, TKT, TLCD1, TLCD2, TLCD3A, TLCD3B, TLCD4, TLCD4-RWDD3, TLE2, TLE3, TLE4, TLE5, TLE6, TLK1, TLK2, TLN1, TLN2, TLNRD1, TLR1, TLR10, TLR5, TLR6,
TLR7, TM2D1, TM2D2, TM2D3, TM4SF19, TM7SF2, TM7SF3, TM9SF1, TM9SF3, TM9SF4, TMA16, TMA7, TMBIM1, TMBIM4, TMBIM6, TMC6, TMC8, TMCC1, TMCO1, TMCO6, TMED1, TMED10, TMED2, TMED3, TMED4,
TMED5, TMED7, TMED8, TMED9, TMEM101, TMEM102, TMEM105, TMEM106A, TMEM106B, TMEM107, TMEM11, TMEM116, TMEM120A, TMEM120B, TMEM123, TMEM126A, TMEM126B, TMEM127, TMEM128, TMEM129, TMEM131, TMEM131L, TMEM132E, TMEM134, TMEM135,
TMEM138, TMEM141, TMEM143, TMEM144, TMEM147, TMEM14A, TMEM14B, TMEM14C, TMEM154, TMEM156, TMEM158, TMEM160, TMEM161A, TMEM161B, TMEM164, TMEM165, TMEM167A, TMEM167B, TMEM168, TMEM169, TMEM170A, TMEM175, TMEM177, TMEM179B, TMEM18,
TMEM182, TMEM183A, TMEM184A, TMEM184C, TMEM185B, TMEM186, TMEM187, TMEM192, TMEM198, TMEM200B, TMEM201, TMEM203, TMEM205, TMEM208, TMEM209, TMEM214, TMEM216, TMEM217, TMEM218, TMEM220, TMEM222, TMEM223, TMEM230, TMEM231, TMEM232,
TMEM234, TMEM238, TMEM242, TMEM243, TMEM245, TMEM247, TMEM248, TMEM25, TMEM250, TMEM253, TMEM254, TMEM256, TMEM256-PLSCR3, TMEM258, TMEM259, TMEM260, TMEM263, TMEM265, TMEM267, TMEM268, TMEM33, TMEM35B, TMEM37, TMEM38A, TMEM38B,
TMEM39A, TMEM39B, TMEM41A, TMEM41B, TMEM42, TMEM43, TMEM44, TMEM50A, TMEM50B, TMEM52, TMEM59, TMEM60, TMEM62, TMEM63A, TMEM63B, TMEM64, TMEM65, TMEM68, TMEM69, TMEM70, TMEM79, TMEM80, TMEM86A, TMEM87A, TMEM87B,
TMEM8B, TMEM9, TMEM91, TMEM94, TMEM97, TMEM9B, TMF1, TMLHE, TMOD3, TMPO, TMPPE, TMSB10, TMSB4X, TMT1A, TMTC3, TMTC4, TMUB1, TMUB2, TMX1, TMX2, TMX3, TMX4, TNF, TNFAIP1, TNFAIP2,
TNFAIP3, TNFAIP8, TNFRSF10A, TNFRSF10B, TNFRSF10D, TNFRSF12A, TNFRSF13C, TNFRSF17, TNFRSF1A, TNFRSF1B, TNFRSF21, TNFRSF6B, TNFRSF8, TNFSF9, TNIK, TNIP1, TNIP2, TNK2, TNKS, TNKS2, TNNC1, TNNI3, TNNI3K, TNNT1, TNPO1,
TNPO2, TNPO3, TNRC18, TNRC6B, TNRC6C, TNS1, TNS2, TOB1, TOB2, TOE1, TOGARAM1, TOLLIP, TOMM20, TOMM22, TOMM34, TOMM40, TOMM40L, TOMM5, TOMM6, TOMM7, TOMM70, TONSL, TOP1, TOP2A, TOP2B,
TOP3A, TOP3B, TOP6BL, TOPBP1, TOPORS, TOR1A, TOR1AIP1, TOR1AIP2, TOR1B, TOR2A, TOR3A, TOR4A, TOX2, TOX4, TP53, TP53BP1, TP53BP2, TP53I13, TP53INP1, TP53INP2, TP53RK, TP53TG5, TP63, TP73, TPBG,
TPCN1, TPCN2, TPD52L1, TPD52L2, TPGS1, TPGS2, TPI1, TPK1, TPM1, TPM2, TPM3, TPM4, TPMT, TPP1, TPP2, TPR, TPRA1, TPRKB, TPRN, TPST1, TPST2, TPT1, TPX2, TRA2A, TRA2B,
TRABD, TRABD2A, TRADD, TRAF1, TRAF2, TRAF3, TRAF3IP2, TRAF3IP3, TRAF4, TRAF6, TRAF7, TRAFD1, TRAIP, TRAJ10, TRAJ11, TRAJ12, TRAJ22, TRAJ27, TRAJ28, TRAJ30, TRAJ31, TRAJ32, TRAJ33, TRAJ34, TRAJ35,
TRAJ43, TRAJ44, TRAJ45, TRAJ46, TRAJ47, TRAJ48, TRAJ49, TRAJ50, TRAJ52, TRAJ53, TRAJ54, TRAJ56, TRAJ57, TRAJ59, TRAJ6, TRAJ7, TRAJ9, TRAK1, TRAK2, TRAM1, TRAM2, TRAP1, TRAPPC1, TRAPPC10, TRAPPC11,
TRAPPC12, TRAPPC13, TRAPPC14, TRAPPC2, TRAPPC2B, TRAPPC2L, TRAPPC3, TRAPPC3L, TRAPPC4, TRAPPC5, TRAPPC6A, TRAPPC6B, TRAPPC8, TRAPPC9, TRDMT1, TREM1, TRERF1, TREX1, TREX2, TRIAP1, TRIB1, TRIB2, TRIM11, TRIM13, TRIM16,
TRIM16L, TRIM21, TRIM24, TRIM25, TRIM26, TRIM27, TRIM28, TRIM32, TRIM33, TRIM34, TRIM35, TRIM36, TRIM37, TRIM38, TRIM39, TRIM4, TRIM41, TRIM44, TRIM45, TRIM46, TRIM47, TRIM52, TRIM56, TRIM58, TRIM59,
TRIM6-TRIM34, TRIM61, TRIM63, TRIM65, TRIM66, TRIM67, TRIM68, TRIM69, TRIM7, TRIM8, TRIO, TRIP10, TRIP11, TRIP12, TRIP13, TRIP4, TRIP6, TRIQK, TRIR, TRIT1, TRMO, TRMT1, TRMT10A, TRMT10B, TRMT10C,
TRMT11, TRMT112, TRMT13, TRMT1L, TRMT2A, TRMT2B, TRMT44, TRMT5, TRMT6, TRMT61A, TRMT61B, TRMU, TRNAU1AP, TRNP1, TRNT1, TROAP, TRPC1, TRPC4AP, TRPM4, TRPM7, TRPS1, TRPT1, TRPV2, TRPV3, TRRAP,
TRUB1, TRUB2, TSACC, TSC1, TSC2, TSC22D1, TSC22D2, TSC22D3, TSC22D4, TSEN15, TSEN2, TSEN34, TSFM, TSG101, TSGA10, TSHZ1, TSKS, TSLIG1, TSLIG2, TSLIG3A, TSLIG3B, TSLIG3C, TSN, TSNARE1, TSNAX,
TSNAX-DISC1, TSNAXIP1, TSPAN10, TSPAN17, TSPAN18, TSPAN3, TSPAN31, TSPAN4, TSPOAP1, TSPYL1, TSPYL2, TSPYL4, TSPYL6, TSR1, TSR2, TSR3, TSSC4, TSSK3, TSSK6, TST, TSTD1, TSTD2, TSTD3P, TTBK2, TTC1,
TTC12, TTC13, TTC14, TTC16, TTC17, TTC19, TTC21A, TTC21B, TTC23, TTC27, TTC3, TTC31, TTC32, TTC33, TTC38, TTC39A, TTC39C, TTC4, TTC5, TTC7A, TTC7B, TTC8, TTC9, TTC9C, TTF1,
TTF2, TTI1, TTI2, TTK, TTL, TTLL1, TTLL12, TTLL3, TTLL4, TTLL5, TTLL9, TTPAL, TUBA1A, TUBA1B, TUBA1C, TUBA4A, TUBA4B, TUBAL3, TUBB, TUBB2A, TUBB3, TUBB4B, TUBB6, TUBD1, TUBE1,
TUBG1, TUBGCP3, TUBGCP4, TUBGCP5, TUBGCP6, TUFM, TUFT1, TULP2, TULP3, TULP4, TUSC2, TUT1, TUT4, TUT7, TVP23B, TVP23C, TWF1, TWF2, TWNK, TWSG1, TXLNA, TXLNG, TXN, TXN2, TXNDC11,
TXNDC12, TXNDC15, TXNDC16, TXNDC17, TXNDC5, TXNDC9, TXNIP, TXNL1, TXNL4A, TXNL4B, TXNRD1, TXNRD2, TYK2, TYMP, TYMS, TYSND1, TYW1, TYW1B, TYW2, TYW3, TYW5, TZMP1, U2AF1L4, U2AF2, U2SURP,
UAP1, UBA1, UBA2, UBA3, UBA5, UBA52, UBA6, UBA7, UBAC1, UBAC2, UBALD1, UBALD2, UBAP1, UBAP2, UBAP2L, UBB, UBC, UBE2A, UBE2B, UBE2D1, UBE2D2, UBE2D3, UBE2D4, UBE2E1, UBE2F,
UBE2F-SCLY, UBE2G1, UBE2G2, UBE2H, UBE2I, UBE2J1, UBE2J2, UBE2K, UBE2L3, UBE2L5, UBE2M, UBE2N, UBE2O, UBE2Q1, UBE2Q2, UBE2Q2P16, UBE2R2, UBE2S, UBE2T, UBE2V1, UBE2V2, UBE2W, UBE2Z, UBE3A, UBE3B,
UBE3C, UBE3D, UBE4A, UBFD1, UBIAD1, UBL3, UBL4A, UBL5, UBL7, UBLCP1, UBN1, UBN2, UBOX5, UBP1, UBQLN1, UBQLN2, UBQLN4, UBR1, UBR2, UBR3, UBR4, UBR5, UBR7, UBTD1, UBTD2,
UBTF, UBXN1, UBXN10, UBXN2A, UBXN2B, UBXN4, UBXN6, UBXN7, UBXN8, UCHL3, UCHL5, UCK1, UCK2, UCKL1, UCP2, UEVLD, UFC1, UFD1, UFL1, UFM1, UFSP1, UFSP2, UGCG, UGDH, UGGT1,
UGGT2, UGP2, UGT8, UHMK1, UHRF2, UIMC1, ULBP1, ULK1, ULK3, ULK4, UMAD1, UMPS, UNC119, UNC119B, UNC13A, UNC13D, UNC45A, UNC50, UNC5B, UNC79, UNG, UNK, UNKL, UPF1, UPF2,
UPF3A, UPF3B, UPP2, UPRT, UQCC1, UQCC2, UQCC3, UQCC4, UQCC5, UQCC6, UQCR10, UQCR11, UQCRB, UQCRC1, UQCRC2, UQCRH, UQCRQ, URB1, URB2, URGCP, URGCP-MRPS24, URI1, URM1, UROD, UROS,
USB1, USE1, USF1, USF2, USO1, USP1, USP10, USP11, USP12, USP14, USP15, USP16, USP19, USP2, USP20, USP21, USP22, USP24, USP25, USP27X, USP28, USP3, USP30, USP31, USP32,
USP33, USP34, USP36, USP37, USP38, USP39, USP4, USP40, USP42, USP43, USP45, USP46, USP47, USP48, USP49, USP5, USP51, USP53, USP54, USP6NL, USP7, USP8, USP9X, USPL1, UTP11,
UTP14A, UTP15, UTP18, UTP20, UTP23, UTP25, UTP3, UTP4, UTP6, UTS2B, UVRAG, UVSSA, UXS1, UXT, VAC14, VAMP1, VAMP2, VAMP3, VAMP4, VAMP5, VAMP7, VAMP8, VANGL1, VAPA, VAPB,
VARS1, VARS2, VASN, VASP, VAT1, VAV1, VAV2, VBP1, VCF1, VCF2, VCL, VCP, VCPIP1, VCPKMT, VDAC1, VDAC2, VDAC3, VEGFA, VEGFB, VEZF1, VEZT, VGLL4, VHL, VILL, VIM,
VIPAS39, VIRMA, VKORC1L1, VMA12, VMA21, VMA22, VMAC, VMP1, VOPP1, VPS11, VPS13A, VPS13B, VPS13C, VPS13D, VPS16, VPS18, VPS25, VPS26A, VPS26B, VPS26C, VPS28, VPS29, VPS33A, VPS33B, VPS35,
VPS35L, VPS36, VPS37A, VPS37B, VPS37C, VPS39, VPS41, VPS45, VPS4A, VPS4B, VPS50, VPS51, VPS52, VPS53, VPS54, VPS72, VPS8, VPS9D1, VRK1, VRK2, VRK3, VRTN, VSIG10, VSIG10L, VSIG8,
VSIR, VTA1, VTI1A, VTI1B, VWA1, VWA5A, VWA7, VWA8, VWDE, WAC, WAPL, WARS1, WARS2, WAS, WASF1, WASF2, WASHC2A, WASHC3, WASHC4, WASHC5, WASL, WBP1, WBP11, WBP1L, WBP2,
WBP2NL, WBP4, WDCP, WDFY1, WDFY2, WDFY3, WDFY4, WDHD1, WDPCP, WDR1, WDR11, WDR12, WDR13, WDR18, WDR20, WDR24, WDR25, WDR26, WDR27, WDR3, WDR31, WDR33, WDR35, WDR36, WDR37,
WDR4, WDR41, WDR43, WDR44, WDR45, WDR45B, WDR46, WDR47, WDR48, WDR5, WDR53, WDR54, WDR55, WDR5B, WDR6, WDR62, WDR7, WDR70, WDR73, WDR74, WDR75, WDR76, WDR77, WDR81, WDR82,
WDR83, WDR83OS, WDR87, WDR89, WDR90, WDR91, WDR97, WDSUB1, WDTC1, WEE1, WFDC3, WHAMM, WHR1, WHRN, WIPF2, WIPI2, WIZ, WNK1, WNK4, WNT3, WRAP53, WRAP73, WRN, WRNIP1, WSB1,
WSB2, WT1, WTAP, WTIP, WWC2, WWOX, WWP1, WWP2, XAB2, XAF1, XBP1, XG, XIAP, XK, XKR9, XPA, XPC, XPNPEP1, XPNPEP2, XPNPEP3, XPO1, XPO4, XPO5, XPO6, XPO7,
XPOT, XPR1, XRCC1, XRCC2, XRCC3, XRCC4, XRCC5, XRCC6, XRN1, XRN2, XRRA1, XTBD1, XXYLT1, XYLB, XYLT2, YAE1, YAF2, YAP1, YARS1, YARS2, YBEY, YBX1, YBX3, YDJC, YEATS2,
YEATS4, YES1, YIF1A, YIF1B, YIPF1, YIPF2, YIPF3, YIPF4, YIPF5, YIPF6, YIPF7, YJU2, YJU2B, YKT6, YLPM1, YME1L1, YOD1, YPEL1, YPEL3, YPEL5, YRDC, YTHDC1, YTHDC2, YTHDF1, YTHDF2,
YTHDF3, YWHAB, YWHAE, YWHAG, YWHAH, YWHAQ, YWHAZ, YY1, YY1AP1, ZAR1L, ZBED1, ZBED10P, ZBED11, ZBED4, ZBED5, ZBED6, ZBED8, ZBED8L, ZBTB1, ZBTB10, ZBTB11, ZBTB12, ZBTB14, ZBTB17, ZBTB18,
ZBTB2, ZBTB20, ZBTB21, ZBTB22, ZBTB24, ZBTB25, ZBTB26, ZBTB3, ZBTB33, ZBTB34, ZBTB35, ZBTB37, ZBTB38, ZBTB39, ZBTB4, ZBTB40, ZBTB41, ZBTB42, ZBTB43, ZBTB44, ZBTB45, ZBTB47, ZBTB48, ZBTB49, ZBTB5,
ZBTB6, ZBTB7A, ZBTB7B, ZBTB9, ZC2HC1A, ZC2HC1C, ZC3H10, ZC3H11A, ZC3H11D, ZC3H12A, ZC3H12C, ZC3H13, ZC3H14, ZC3H15, ZC3H18, ZC3H3, ZC3H4, ZC3H6, ZC3H7A, ZC3H7B, ZC3H8, ZC3HAV1, ZC3HAV1L, ZC3HC1, ZC4H2,
ZCCHC10, ZCCHC14, ZCCHC17, ZCCHC2, ZCCHC24, ZCCHC4, ZCCHC7, ZCCHC8, ZCCHC9, ZCRB1, ZCWPW1, ZCWPW2, ZDHHC1, ZDHHC12, ZDHHC13, ZDHHC14, ZDHHC16, ZDHHC17, ZDHHC18, ZDHHC20, ZDHHC21, ZDHHC24, ZDHHC3, ZDHHC4, ZDHHC5,
ZDHHC6, ZDHHC7, ZDHHC8, ZEB1, ZEB2, ZER1, ZFAND1, ZFAND2A, ZFAND2B, ZFAND3, ZFAND5, ZFAND6, ZFAT, ZFC3H1, ZFHX2, ZFP1, ZFP14, ZFP30, ZFP36, ZFP36L1, ZFP36L2, ZFP37, ZFP41, ZFP62, ZFP64,
ZFP69B, ZFP82, ZFP90, ZFP91, ZFP91-CNTF, ZFPL1, ZFPM1, ZFPM2, ZFR, ZFTRAF1, ZFX, ZFYVE1, ZFYVE16, ZFYVE19, ZFYVE21, ZFYVE26, ZFYVE27, ZFYVE28, ZFYVE9, ZGPAT, ZGRF1, ZHX1, ZHX1-C8orf76, ZHX3, ZIC2,
ZKSCAN1, ZKSCAN2, ZKSCAN3, ZKSCAN4, ZKSCAN5, ZKSCAN7, ZKSCAN8, ZMAT1, ZMAT2, ZMAT3, ZMAT5, ZMIZ1, ZMIZ2, ZMPSTE24, ZMYM1, ZMYM2, ZMYM3, ZMYM4, ZMYM5, ZMYM6, ZMYND11, ZMYND12, ZMYND19, ZMYND8, ZNF10,
ZNF100, ZNF101, ZNF106, ZNF107, ZNF117, ZNF12, ZNF121, ZNF133, ZNF134, ZNF136, ZNF138, ZNF14, ZNF140, ZNF141, ZNF142, ZNF143, ZNF146, ZNF148, ZNF16, ZNF160, ZNF165, ZNF169, ZNF17, ZNF174, ZNF175,
ZNF177, ZNF18, ZNF180, ZNF181, ZNF182, ZNF184, ZNF185, ZNF189, ZNF19, ZNF195, ZNF197, ZNF2, ZNF20, ZNF200, ZNF202, ZNF205, ZNF207, ZNF211, ZNF212, ZNF213, ZNF215, ZNF217, ZNF219, ZNF221, ZNF222,
ZNF224, ZNF225, ZNF226, ZNF227, ZNF23, ZNF230, ZNF232, ZNF233, ZNF234, ZNF235, ZNF236, ZNF239, ZNF24, ZNF248, ZNF25, ZNF250, ZNF251, ZNF253, ZNF254, ZNF257, ZNF26, ZNF260, ZNF263, ZNF264, ZNF266,
ZNF267, ZNF268, ZNF273, ZNF274, ZNF275, ZNF276, ZNF277, ZNF28, ZNF280A, ZNF280B, ZNF280C, ZNF280D, ZNF281, ZNF282, ZNF283, ZNF286A, ZNF286B, ZNF292, ZNF296, ZNF3, ZNF30, ZNF300, ZNF302, ZNF304, ZNF311,
ZNF316, ZNF317, ZNF318, ZNF319, ZNF32, ZNF320, ZNF321P, ZNF322, ZNF324, ZNF324B, ZNF326, ZNF329, ZNF331, ZNF333, ZNF335, ZNF337, ZNF33A, ZNF33B, ZNF34, ZNF343, ZNF345, ZNF346, ZNF347, ZNF35, ZNF350,
ZNF354A, ZNF354B, ZNF365, ZNF367, ZNF383, ZNF384, ZNF385A, ZNF391, ZNF394, ZNF395, ZNF396, ZNF397, ZNF398, ZNF407, ZNF408, ZNF41, ZNF410, ZNF414, ZNF417, ZNF420, ZNF423, ZNF425, ZNF426, ZNF428, ZNF429,
ZNF43, ZNF430, ZNF431, ZNF432, ZNF433, ZNF436, ZNF438, ZNF44, ZNF440, ZNF441, ZNF442, ZNF443, ZNF444, ZNF445, ZNF446, ZNF449, ZNF45, ZNF451, ZNF460, ZNF461, ZNF468, ZNF473, ZNF48, ZNF480, ZNF484,
ZNF485, ZNF487, ZNF490, ZNF493, ZNF496, ZNF497, ZNF500, ZNF501, ZNF503, ZNF506, ZNF507, ZNF510, ZNF511, ZNF511-PRAP1, ZNF512, ZNF513, ZNF514, ZNF516, ZNF517, ZNF518A, ZNF518B, ZNF519, ZNF524, ZNF525, ZNF526,
ZNF528, ZNF529, ZNF530, ZNF541, ZNF543, ZNF544, ZNF546, ZNF547, ZNF548, ZNF550, ZNF551, ZNF552, ZNF554, ZNF555, ZNF557, ZNF558, ZNF559, ZNF561, ZNF562, ZNF564, ZNF565, ZNF566, ZNF567, ZNF569, ZNF57,
ZNF570, ZNF571, ZNF572, ZNF573, ZNF574, ZNF576, ZNF579, ZNF580, ZNF581, ZNF582, ZNF584, ZNF585A, ZNF585B, ZNF586, ZNF587, ZNF587B, ZNF589, ZNF592, ZNF593, ZNF594, ZNF595, ZNF596, ZNF598, ZNF599, ZNF600,
ZNF607, ZNF608, ZNF609, ZNF610, ZNF611, ZNF614, ZNF615, ZNF616, ZNF618, ZNF619, ZNF620, ZNF621, ZNF622, ZNF623, ZNF624, ZNF626, ZNF627, ZNF628, ZNF629, ZNF630, ZNF638, ZNF639, ZNF641, ZNF644, ZNF646,
ZNF649, ZNF652, ZNF653, ZNF654, ZNF655, ZNF66, ZNF664, ZNF665, ZNF668, ZNF669, ZNF670, ZNF670-ZNF695, ZNF671, ZNF672, ZNF674, ZNF675, ZNF678, ZNF680, ZNF681, ZNF684, ZNF687, ZNF689, ZNF69, ZNF691, ZNF692,
ZNF695, ZNF696, ZNF697, ZNF699, ZNF7, ZNF70, ZNF700, ZNF701, ZNF703, ZNF706, ZNF707, ZNF708, ZNF709, ZNF710, ZNF711, ZNF713, ZNF714, ZNF717, ZNF718, ZNF721, ZNF724, ZNF726, ZNF730, ZNF736, ZNF737,
ZNF738, ZNF74, ZNF740, ZNF746, ZNF747, ZNF749, ZNF75A, ZNF75D, ZNF76, ZNF761, ZNF764, ZNF765, ZNF766, ZNF768, ZNF77, ZNF770, ZNF771, ZNF772, ZNF773, ZNF774, ZNF775, ZNF776, ZNF778, ZNF780A, ZNF780B,
ZNF782, ZNF784, ZNF785, ZNF786, ZNF787, ZNF788P, ZNF789, ZNF79, ZNF790, ZNF791, ZNF792, ZNF799, ZNF8, ZNF800, ZNF805, ZNF808, ZNF81, ZNF813, ZNF814, ZNF816, ZNF821, ZNF823, ZNF827, ZNF83, ZNF830,
ZNF836, ZNF837, ZNF839, ZNF84, ZNF841, ZNF843, ZNF844, ZNF845, ZNF846, ZNF850, ZNF852, ZNF862, ZNF865, ZNF875, ZNF878, ZNF880, ZNF888, ZNF891, ZNF91, ZNF92, ZNF93, ZNFX1, ZNG1C, ZNG1E, ZNHIT1,
ZNHIT2, ZNHIT3, ZNHIT6, ZNRD2, ZNRF1, ZNRF2, ZNRF3, ZP3, ZPBP2, ZPR1, ZRANB2, ZRANB3, ZRSR2, ZSCAN10, ZSCAN12, ZSCAN16, ZSCAN2, ZSCAN20, ZSCAN21, ZSCAN22, ZSCAN23, ZSCAN25, ZSCAN26, ZSCAN29, ZSCAN30,
ZSCAN31, ZSCAN32, ZSCAN5A, ZSCAN9, ZSWIM1, ZSWIM2, ZSWIM3, ZSWIM4, ZSWIM6, ZSWIM7, ZSWIM8, ZSWIM9, ZUP1, ZW10, ZWILCH, ZWINT, ZXDC, ZYG11A, ZYG11B, ZYX, ZZEF1, ZZZ3
